Gene set: substratespecific
Species: Homo sapiens
Database: Harmonizome dataset GeneRIF Biological Term Annotations
Set type: biological term
Association: gene-biological term associations from literature-supported statements describing functions of genes
Measurement: association by literature curation

Genes (9):
BTRC C5AR1 CPB2 CUL1 ENPP2 KCTD5 PRKCI SKP1 SPP1
